Alkaliphilus oremlandii OhILAs: curated Gene Ontology annotations
Source: UniProt-GOA
Evidence codes: ISS sequence or structural similarity

8-amino-7-oxononanoate synthase activity (molecular function, GO:0008710)
- Clos_0909 (8-amino-7-oxononanoate synthase): enables, ISS

glycerol kinase activity (molecular function, GO:0004370)
- glpK (Glycerol kinase): enables, ISS

glycine C-acetyltransferase activity (molecular function, GO:0008890)
- Clos_0909: enables, ISS

glycine-tRNA ligase activity (molecular function, GO:0004820)
- glyQS (Glycine--tRNA ligase): enables, ISS

protein dimerization activity (molecular function, GO:0046983)
- glyQS: enables, ISS

pyridoxal phosphate binding (molecular function, GO:0030170)
- Clos_0909: enables, ISS

biotin biosynthetic process (biological process, GO:0009102)
- Clos_0909: involved in, ISS

glycerol metabolic process (biological process, GO:0006071)
- glpK: involved in, ISS
